TG(18:1(11Z)/18:3(9Z,12Z,15Z)/18:2(9Z,12Z))
Homo sapiens, Harmonizome dataset HMDB Metabolites of Enzymes

Link: http://www.hmdb.ca/metabolites/HMDB49561
Set type: metabolite
Association: protein-metabolite associations by manual literature curation
Measurement: association by literature curation

Genes (34):
APOE, PNPLA4, PNLIPRP1, LPL, PNLIPRP2, P4HB, LIPG, SLC27A1, DGAT2, PNPLA3, CD36, CPT1A, CPT2, APOA1, APOA4, APOB, APOA5, PLB1, LIPC, APOC3, CEL, CETP, DGAT1, LIPF, MGLL,
LIPE, PNLIP, MOGAT1, MOGAT3, MOGAT2, LIPA, CES1, MTTP, CPT1B
